Set: MP_ABNORMAL_TAIL_LENGTH
Species: Mus musculus
Database: MSigDB 2026.2.Mm, Mammalian Phenotype Ontology
Description: any anomaly in the length of tail relative to average of a given reference population
Exact source: MP:0011999

Members (106):
Aars1 Adamtsl2 Alg3 Axin1 Bmp5 Bmper Cant1 Cbs Cdx2 Cep57 Chd1l Chuk Csf1 Cyb561 Cyld Cyp26a1 Cyp51 Dact1 Dll1 Dll3 Dnase1l2 Dot1l Epha2 Fgf3 Fgf7
Fgf9 Fgfr1 Fgfr3 Fras1 Fzd7 G3bp1 Gdf11 Gpatch8 Gusb Hes7 Hfe Hmga2 Hoxb13 Hoxc12 Htr1f Ifi27l2a Igf2r Ihh Irf6 Irs1 Jdp2 Lepr Lfng Lmx1a Lrp6
Map3k7 Meox1 Mesp2 Micu1 Mthfr Myc Mysm1 Ndfip1 Nkx3-2 Noto Nppc Npr2 Npr3 Nsdhl Pappa2 Papss2 Pard3 Pax1 Phex Pofut1 Pole3 Por Porcn Prickle1 Prkar1a
Psen1 Ptch1 Ripk4 Ripply2 Ror2 Rpl24 Rpl31 Rpl38 Rplp1 Scube3 Selenop Sestd1 Sfn Slc13a1 Ssbp3 T Tacc3 Tbx6 Tcf15 Tfpi Thra Thrb Tnfsf11 Trip13 Twsg1
Vangl2 Wdr11 Wnt5a Xrcc2 Zbtb16 Zic3
